cleft lip/palate-ectodermal dysplasia syndrome
Homo sapiens, GenCC gene-disease validity submissions

Identifier: MONDO:0009151

Genes (1):
- NECTIN1 (nectin cell adhesion molecule 1): moderate (autosomal recessive, Ambry Genetics); definitive (autosomal recessive, ClinGen) PMID:10932188 PMID:11544254; strong (autosomal recessive, Labcorp Genetics (formerly Invitae)) PMID:9758630 PMID:10932188; supportive (autosomal recessive, Orphanet) PMID:10932188; 2 more
